RELA (RELA proto-oncogene, NF-kB subunit)
Homo sapiens, ChEA3 tissue library, hematopoietic

Content: genes co-expressed with the factor in samples of this tissue

Co-expressed genes (300):
FBRS, ANAPC2, PLEKHM2, CIC, PNPLA2, CHPF2, DCAF15, UBALD1, FURIN, PIM3, ARHGDIA, ERF, REXO1, FMNL1, SF1, ELF4, ATXN7L3, CSNK1D, RAB5C, RALY, PBX2, HNRNPL, TMEM259, CSRNP1, INPPL1,
ZC3H12A, PPP1R15A, KLF16, ATXN2L, ZNF598, SUN2, LENG8, MAPK8IP3, ARL8A, ZYX, BRD2, CHMP4B, PPAN-P2RY11, RAB35, GRK2, PER1, EIF4H, SBNO2, CLASRP, RIN3, KLF13, MIDN, MEF2D, FOSL2, CLCN7,
LMF2, CDK16, FZR1, H1-10, ARRDC2, TGOLN2, RALGDS, MCL1, EFHD2, SRRM2, HDAC10, NDOR1, TSC22D4, JUNB, TBC1D9B, ARHGEF1, HNRNPUL1, ARHGEF2, IER2, DDX39B, APH1A, AKT1, CTSZ, MARK2, GNA15,
SF3A2, PPP6R1, LRCH4, PHF1, ATF4, PKD1P1, KCNAB2, ARHGAP4, RP11-1212A22.1, KDM5C, ACADVL, MAPKAPK2, RP11-958N24.1, SCYL1, MBOAT7, ABHD17A, RNF166, NEURL4, NOP53, NCOR2, TLE5, HLA-B, LIMD2, PRR12, USF2,
DGKZ, GRINA, KLF6, MBD6, PKN1, MAP7D1, PPP1R9B, MGAT4B, PRRC2A, LTB4R2, ARHGAP33, SH3BP1, SLC75A1, AC093162.5, SZRD1, SPI1, JUND, UBAP1, MYO15B, NPEPL1, CICP14, SUPT5H, SSH3, TNIP1, TPT1,
HLA-A, GMIP, CSNK1G2, BAG6, RASAL3, ZNF316, USP20, VIM, SNRNP70, PARP10, WDTC1, ISY1-RAB43, ACTR1B, WDR1, ATN1, EHD1, MYH9, DPP7, CLPTM1, IFFO2, MLLT6, OS9, GRK6, MTA1, EMD,
ACIN1, WASH5P, MAF1, FLNA, ZDHHC8, RARA, TELO2, FHIP1B, PCNX3, PPP1R12C, ADGRE5, GNAI2, YKT6, CAPN1, MAFK, HLA-C, ZNF865, ZC3H3, ARFGAP1, ZNF777, GSK3A, PTP4A1, POLR2A, ATXN1L, ATP6AP1,
ARHGAP45, CCAR2, SDF4, ZNF768, RASGRP2, GTPBP1, SF3A1, AKAP17A, RHOT2, BCL3, KHNYN, INO80E, ZMIZ2, CHD3, PCBP1, OSBPL5, PRR14, CIRBP, TRAF7, KMT2D, ZNF219, RAPGEF1, SBF1, JUN, GNB1,
PIEZO1, SART1, PLXND1, PTPN23, PPDPF, RPL23AP42, OGFR, NBEAL2, TGFB1, ULK1, CTC-281F24.5, DNAJB2, SYNGAP1, EEF2, CDKN1B, SPATA2L, PREX1, UBALD2, DLG4, KIFC2, ZFP36, DLST, ACAP3, RELT, PLXNB2,
MYO9B, LAMP1, RPS2P5, ACTN4, RP3-431A14.4, CCDC188, DNM2, U2AF2, MAN2B1, CCNL1, SH3BP5L, FOXO4, USP19, SCAF1, LSM14B, MXD4, GNB2, CNOT3, TNFAIP3, SPNS2, CORO1A, PNPLA6, RPS24, PPP3R1, MAZ,
LAIR2, KDM2A, SERTAD2, HSF1, R3HDM4, IMPDH1, CRTC2, POM121, RPL26, AP5Z1, PPP1R18, TNRC18, NOP9, WAS, GANAB, ARF5, NUMA1, ELK1, TCIRG1, ADAM8, HNRNPK, SKIC2, TRAF4, HNRNPUL2-BSCL2, NOTCH1,
CYTH1, EHBP1L1, NRROS, MSN, TRIB1, TEPSIN, FGFRL1, RPL28, SLC6A6, TCF20, PRR7, RP11-351N4.4, TRBV28, INTS1, PLEKHO2, SRRT, MEX3C, ZBTB7B, MINK1, LEMD2, PTGER4, RP11-488L18.4, SRSF5, LASP1, SASH3
